Organism: Mus musculus
Source: miEAA, miRPathDB GO Biological process mature

microRNAs (2):
- mmu-miR-186-5p
- mmu-miR-142a-5p

microRNA set: multicellular organismal water homeostasis
